Organism: Homo sapiens
Source: Probes & Drugs

Targets (17):
- SRC (SRC proto-oncogene, non-receptor tyrosine kinase): biochemical pActivity 5.5
- HCK (HCK proto-oncogene, Src family tyrosine kinase): biochemical pActivity 5.62
- RPTOR (regulatory associated protein of MTOR complex 1): biochemical pActivity 8.1
- EPHB4 (EPH receptor B4): biochemical pActivity 5.54
- ABL1 (ABL proto-oncogene 1, non-receptor tyrosine kinase): biochemical pActivity 5.5
- MLST8 (MTOR associated protein MLST8): biochemical pActivity 7.1
- RICTOR (RPTOR independent companion of MTOR complex 2): biochemical pActivity 7.1
- EGFR (epidermal growth factor receptor): biochemical pActivity 6.24
- KDR (kinase insert domain receptor): biochemical pActivity 5.78
- MTOR (mechanistic target of rapamycin kinase): biochemical pActivity 7.1
- MAPKAP1 (MAPK associated protein 1): biochemical pActivity 7.1
- PI4KB (phosphatidylinositol 4-kinase beta): biochemical pActivity 5.24
- PRKDC (protein kinase, DNA-activated, catalytic subunit): biochemical pActivity 6.47
- PIK3CB (phosphatidylinositol-4,5-bisphosphate 3-kinase catalytic subunit beta): biochemical pActivity 5.24
- PIK3CG (phosphatidylinositol-4,5-bisphosphate 3-kinase catalytic subunit gamma): biochemical pActivity 6.0
- PIK3CA (phosphatidylinositol-4,5-bisphosphate 3-kinase catalytic subunit alpha): biochemical pActivity 5.52
- PIK3CD (phosphatidylinositol-4,5-bisphosphate 3-kinase catalytic subunit delta): biochemical pActivity 6.17

Compound: PP30
